Organism: Homo sapiens
Source: Enrichr library BioPlex 2017
Set type: proteins that physically interact with the named protein or belong to its complex
Resource: http://bioplex.hms.harvard.edu/

Genes (19):
- BTRC (beta-transducin repeat containing E3 ubiquitin protein ligase)
- DBT (dihydrolipoamide branched chain transacylase E2)
- DLAT (dihydrolipoamide S-acetyltransferase)
- DLST (dihydrolipoamide S-succinyltransferase)
- FBXW11 (F-box and WD repeat domain containing 11)
- FMC1 (formation of mitochondrial complex V assembly factor 1)
- KGD4 (alpha-ketoglutarate dehydrogenase subunit 4)
- NFS1 (NFS1 cysteine desulfurase)
- OGDH (oxoglutarate dehydrogenase)
- OGDHL (oxoglutarate dehydrogenase L)
- PARS2 (prolyl-tRNA synthetase 2, mitochondrial)
- PCBP3 (poly(rC) binding protein 3)
- PDHA1 (pyruvate dehydrogenase E1 subunit alpha 1)
- PDHB (pyruvate dehydrogenase E1 subunit beta)
- PDHX (pyruvate dehydrogenase complex component X)
- PDK3 (pyruvate dehydrogenase kinase 3)
- SIAH1 (siah E3 ubiquitin protein ligase 1)
- SLX4IP (SLX4 interacting protein)
- SORL1 (sortilin related receptor 1)

Set: DLD
